Organism: Homo sapiens
Source: Rat Genome Database disease ontology annotations
Evidence codes: EXP inferred from experiment; IAGP association of genotype and phenotype; ISO sequence orthology

Genes annotated directly (15):
- PLAT (plasminogen activator, tissue type): EXP from CTD PMID:12227717
- HTR2A (5-hydroxytryptamine receptor 2A): ISO PMID:17268262
- SCN2A (sodium voltage-gated channel alpha subunit 2): IAGP from ClinVar PMID:25741868
- ATP13A2 (ATPase cation transporting 13A2): IAGP from ClinVar
- SYNE1 (spectrin repeat containing nuclear envelope protein 1): IAGP from ClinVar PMID:26467025
- ADCY5 (adenylate cyclase 5): IAGP from ClinVar PMID:11310626
- MYBPC3 (myosin binding protein C3): IAGP from ClinVar PMID:17576681
- ALPL (alkaline phosphatase, biomineralization associated): IAGP from ClinVar PMID:11745997; IAGP from ClinVar PMID:25741868
- STAG1 (STAG1 cohesin complex component): IAGP from ClinVar
- ABCA4 (ATP binding cassette subfamily A member 4): IAGP from ClinVar PMID:11017087
- G6PD (glucose-6-phosphate dehydrogenase): IAGP from ClinVar PMID:10772881
- COL11A1 (collagen type XI alpha 1 chain): IAGP from ClinVar PMID:28492532
- GJA1 (gap junction protein alpha 1): IAGP from ClinVar PMID:11146276
- SLC20A2 (solute carrier family 20 member 2): IAGP from ClinVar PMID:23334463
- CFTR (CF transmembrane conductance regulator): IAGP from ClinVar PMID:12955726; IAGP from ClinVar PMID:16199547

Further genes annotated to more specific terms (3):
TRPV4, FLNA, SPARC

Disease: Back Pain
Acute or chronic pain located in the posterior regions of the THORAX; LUMBOSACRAL REGION; or the adjacent regions.
Identifier: DOID:9007923
Synonyms: Back Ache; Backache; Back Pain without Radiation; Back Pain with Radiation; Vertebrogenic Pain Syndrome
Parent terms: is a Pain
Child terms with annotated genes: Low Back Pain (5)
